Organism: Pseudomonas aeruginosa PAO1
Source: Gene Ontology annotations
Aspect: molecular function
Evidence codes: IBA biological aspect of ancestor; IEA electronic annotation

Genes annotated directly (2):
- dgkA: enables, IBA
- PA3023: enables, IEA

GO term: lipid kinase activity
Catalysis of the phosphorylation of a simple or complex lipid.
Identifier: GO:0001727
Parent terms: is a kinase activity
Child terms with annotated genes: ATP-dependent diacylglycerol kinase activity (2)
